late endosome to vacuole transport
Saccharomyces cerevisiae S288C, Gene Ontology annotations

The directed movement of substances from late endosomes to the vacuole. In yeast, after transport to the prevacuolar compartment, endocytic content is delivered to the late endosome and on to the vacuole. This pathway is analogous to endosome to lysosome transport.

Identifier: GO:0045324
Parent terms: is a vacuolar transport; is a vesicle-mediated transport
Child terms with annotated genes: late endosome to vacuole transport via multivesicular body sorting pathway (51); late endosome to lysosome transport via multivesicular body sorting pathway (1)
Aspect: biological process
Evidence codes: IBA biological aspect of ancestor; IDA direct assay; IEA electronic annotation; IGI genetic interaction; IMP mutant phenotype; NAS non-traceable author statement

Genes annotated directly (20):
- VPS20 (ESCRT-III subunit protein VPS20): involved in, IMP PMID:12953057
- VPS34 (phosphatidylinositol 3-kinase VPS34): involved in, NAS PMID:11157979
- VPS24 (ESCRT-III subunit protein VPS24): involved in, IMP PMID:9606181; IBA
- PEP3 (tethering complex subunit PEP3): involved in, IGI with PEP5 PMID:11422941
- STP22 (ubiquitin-binding ESCRT-I subunit protein STP22): involved in, IMP PMID:17145965
- VPS16 (tethering complex subunit VPS16): involved in, IMP PMID:11422941
- VPS15 (ubiquitin-binding serine/threonine protein kinase VPS15): involved in, IMP PMID:11157979; NAS PMID:11157979; IEA; IBA
- VPS38 (Vps38p): involved in, IMP PMID:11157979; NAS PMID:11157979; IMP PMID:9265642
- DID2 (Did2p): involved in, IMP PMID:12194857; IBA
- VTA1 (Vta1p): involved in, IMP PMID:12953057
- VPS13 (membrane morphogenesis protein VPS13): involved in, IMP PMID:9265642
- PEP5 (tethering complex subunit PEP5): involved in, IGI with PEP3 PMID:11422941
- ATG18 (phosphoinositide binding protein ATG18): involved in, IMP PMID:15103325
- HSE1 (ESCRT-0 subunit protein HSE1): involved in, IMP PMID:12055639
- VPS4 (AAA family ATPase VPS4): involved in, IMP PMID:9211789; IMP PMID:9606181; IEA
- VPS30 (beclin 1): involved in, IMP PMID:11157979; NAS PMID:11157979; IBA
- OSH7 (oxysterol-binding protein related protein OSH7): involved in, IMP PMID:16096648
- VPS27 (ESCRT-0 subunit protein VPS27): involved in, IMP PMID:12055639
- DID4 (ESCRT-III subunit protein DID4): involved in, IDA PMID:12194857; IBA
- SNF7 (ESCRT-III subunit protein SNF7): involved in, IMP PMID:9606181; IEA

Complexes and other annotated entities (1):
- Phosphatidylinositol 3-kinase complex II: involved in, NAS PMID:11157979

Further genes annotated to more specific terms (44):
BRO1, CCZ1, CDC48, COS1, COS10, COS12, COS2, COS3, COS4, COS5, COS6, COS7, COS8, COS9, DDI1, EAR1, ELO2, ELO3, ENT3, ENT5, GGA1, GGA2, IST1, MON1, MUK1,
PKH1, PKH2, RSP5, SEC27, SEC28, SNF8, SSH4, TRE1, TRE2, VPS21, VPS25, VPS28, VPS36, VPS55, VPS60, VPS68, VPS8, VPS9, YPT52
